negative regulation of response to endoplasmic reticulum stress
Gallus gallus, Gene Ontology annotations

Any process that stops, prevents or reduces the frequency, rate or extent of a response to endoplasmic reticulum stress.

Identifier: GO:1903573
Synonyms: down regulation of cellular response to endoplasmic reticulum stress; down regulation of ER stress response; down regulation of response to endoplasmic reticulum stress; down regulation of response to ER stress; down-regulation of cellular response to endoplasmic reticulum stress; down-regulation of ER stress response
Parent terms: is a negative regulation of cellular process; is a negative regulation of response to stimulus; is a regulation of response to endoplasmic reticulum stress
Regulates: negatively regulates response to endoplasmic reticulum stress
Child terms with annotated genes: negative regulation of endoplasmic reticulum unfolded protein response (9); negative regulation of endoplasmic reticulum stress-induced intrinsic apoptotic signaling pathway (11); negative regulation of ERAD pathway (4)
Aspect: biological process
Evidence codes: IEA electronic annotation

Genes annotated directly: involved in, IEA (5):
AQP11, CLU, LPCAT3, NR1H3, WFS1

Further genes annotated to more specific terms (20):
- A0A8V1A7Z6
- AKT3 (AKT serine/threonine kinase 3)
- ATAD3B (ATPase family, AAA domain containing 3B)
- BCL2L1 (BCL2 like 1)
- CREB3L4 (cAMP responsive element binding protein 3 like 4)
- DDRGK1 (DDRGK domain containing 1)
- HERPUD1 (homocysteine inducible ER protein with ubiquitin like domain 1)
- HSPA5 (heat shock 70kDa protein 5 (glucose-regulated protein, 78kDa))
- LOC101750560 (uncharacterized LOC101750560)
- LOC107050103 (E3 ubiquitin-protein ligase synoviolin-like)
- LRRK2 (leucine rich repeat kinase 2)
- NCK1 (NCK adaptor protein 1)
- OPA1 (OPA1, mitochondrial dynamin like GTPase)
- PARK2 (parkin RBR E3 ubiquitin protein ligase)
- PARK7 (Parkinsonism associated deglycase)
- PTPN1 (protein tyrosine phosphatase non-receptor type 1)
- UBXN2A (UBX domain protein 2A)
- UFL1 (UFM1 specific ligase 1)
- USP14 (ubiquitin specific peptidase 14)
- USP25 (ubiquitin specific peptidase 25)
